abnormality of the thyroid gland
Homo sapiens, Harmonizome dataset GWASdb SNP-Phenotype Associations

An abnormality of the thyroid gland. (Human Phenotype Ontology, HP_0000820)

Link: http://jjwanglab.org/gwasdb/gwasdb2/gwasdb2/go_trait/HP:0000820
Set type: phenotype
Association: gene-phenotype associations by manual GWAS curation
Measurement: genetic association by data aggregation from genome-wide association and other genetic association studies

Genes (134):
PDE8B, DIO1, PDE10A, LHX3, NFIA, FGF7, PRDM11, INSR, NRG1, MICOS10, GLIS3, LPCAT2, PTPRT, NCKAP5, C1QTNF6, TSHR, TSBP1, FOXE1, CAPZB, SLAMF6, HLA-J, TCF19, CCHCR1, MUC22, ABCF1,
FCRL3, SH2B3, ITPR3, ATXN2, CEP43, TAP2, MOG, NAA25, CEP128, HECTD4, DIRC3, VAV3, DDX39B, PTPN11, CNTNAP2, TG, FCRL1, RAC2, TNF, NELFE, SLA, RNASET2, SHQ1, CD5L, HLA-B,
HLA-DQA1, BACH2, HLA-DQB1, C6orf15, ABO, FCRL2, CFB, RECQL5, ZNF804B, CTLA4, ASIC2, MTF1, HCG22, LOC100506999, TSHZ2, INPP5B, HNRNPAB, CALD1, PFKP, PPP2R2C, CLECL1, RAB20, CALN1, PRKCE, GRIN3A,
ZDHHC17, LACTB, THSD4, PCDH15, GNG2, SLC4A4, VAV1, SNAP47, AGER, BTNL2, GTF2F1, FKTN, TASP1, VTI1A, IGF2BP3, RBP4, VMP1, TTLL6, TRIM15, CCN4, STAC, RTKN2, ANKRD26, WHRN, YRDC,
CASC15, CLDN2, IL2RA, ARHGEF10, KIRREL3, DCBLD1, KLHL29, CHL1, IGF2BP1, URI1, CSMD3, OPCML, DAAM1, RIN2, DKK2, TNNT3, CNTN4, GPC5, SORL1, ERICH1, ERCC5, MACROD2, MAN1C1, CARD9, KALRN,
RNF144A, HCG9, CIPC, ACSF3, TMOD1, IRF2BPL, LEMD2, CLEC16A, GABBR1
